Organism: Homo sapiens
Source: Enrichr library PhenGenI Association 2021
Set type: genes mapped to variants associated with a trait
Resource: https://www.ncbi.nlm.nih.gov/gap/phegeni

Genes (132):
MAPKAPK5P1, TUBB6P1, RPS6P13, MIR6817, OPCML, ELDR, FHOD3, LINC00681, VSTM2A-OT1, MIR3659, SHISA6, LOC101927878, RNU7-34P, EXT1, POU6F2, USH2A, LY86-AS1, LMAN1, LOC101928516, CKS2, COL9A1, FLJ31662, ZNF514, LINC00607, IFNG,
ADGRB3, AHCYP3, SLC4A4, LOC101928096, SEC14L5, EXOC2, CCBE1, ROBO2, KLF15, KCNK9, CCDC169, RPS3AP32, SOX1, ANKRD26P4, RNA5SP208, LOC100132735, TRMT9B, HNRNPA1P70, FCF1P3, NALF1-IT1, SLC5A12, MARK2P12, RPS3AP5, RPS10P16, GRID1-AS1,
LIPC, RPL21P110, ACER1, PKD1L1, PIP5K1C, GNAQ, PRDX1, TNC, RPL31P35, ACTBP9, KCNN2, GBE1, UBE2WP1, MRPS5, TAF4B, RNY1P8, CDKL5, PARVB, AQP4-AS1, MTND4P25, SND1, GNA14, L3MBTL4, SMOC2, RXFP2,
THBS2, RNU6ATAC5P, RRAGC, NR5A2, ADORA2A-AS1, JPH1, MIR4785, TM7SF3, ZCCHC2, HAP1, PPL, FBH1, LRRTM1, RPL18AP17, FIBIN, ADGRV1, AGAP1, GRK3, GAS1, KDM4C, PROM2, SH3BP4, HPSE2, ALDH1L1-AS2, RNA5SP326,
CCDC169-SOHLH2, RPSAP37, EFEMP1, TEX29, PBX3, SLC2AXP1, CSMD3, LOC401324, NRCAM, SLC7A14, TESK2, CBLB, LIG4, RETREG1, MIR217, LOC102724766, TANK, SHC3, KRT78, ERBB4, ASS1P12, PITPNC1, SPART, HMGB1P22, YTHDC2,
COL22A1, TMEM215, MVB12B, TMEM182, RPL7L1P4, SPOCK1, HNRNPA1P67

Gene list: Language Tests
